Compound: GW781673X
Species: Homo sapiens
Database: Probes & Drugs

Targets (8):
- AKT1 (AKT serine/threonine kinase 1): inhibitor; biochemical pActivity 5.85
- CDK2 (cyclin dependent kinase 2): biochemical pActivity 6.0
- CDK4 (cyclin dependent kinase 4): biochemical pActivity 6.0
- CSNK1D (casein kinase 1 delta): inhibitor; biochemical pActivity 5.89
- CSNK1E (casein kinase 1 epsilon): inhibitor; biochemical pActivity 5.67
- GSK3A (glycogen synthase kinase 3 alpha): inhibitor; biochemical pActivity 5.95
- GSK3B (glycogen synthase kinase 3 beta): biochemical pActivity 5.0
- RIOK2 (RIO kinase 2): inhibitor; biochemical pActivity 5.78
